EFR3A (Homo sapiens): relations recorded in curated interaction databases

EFR3A interacts with AFDN (BioGRID) [PMID 34079125]; ANLN (BioGRID) [PMID 31586073]; AQP3 (BioGRID) [PMID 33961781]; ARF6 (BioGRID) [PMID 34079125]; ARMS2 (BioGRID) [PMID 33961781]; ATG16L1 (BioGRID) [PMID 30196744, 37689310]; ATG3 (IntAct/BioGRID) [PMID 28514442]; AXL (BioGRID) [PMID 35022314]; BTBD8 (IntAct/BioGRID) [PMID 26496610]; C11orf52 (BioGRID) [PMID 34079125]; CAV1 (BioGRID) [PMID 34079125]; CDC42 (BioGRID) [PMID 31871319]; CDH1 (BioGRID) [PMID 25468996]; CHRM4 (IntAct/BioGRID) [PMID 28514442]; CXADR (BioGRID) [PMID 34079125]; DIRAS3 (BioGRID) [PMID 34079125]; DNAJC5 (BioGRID) [PMID 33957083]; EBAG9 (BioGRID) [PMID 34079125]; ELAVL1 (BioGRID) [PMID 19322201]; ELL2 (IntAct/BioGRID) [PMID 26496610]; EPB41L4A (BioGRID) [PMID 34079125]; ESR1 (IntAct/BioGRID) [PMID 31527615]; ESR2 (BioGRID) [PMID 29509190]; FBXO31 (IntAct/BioGRID) [PMID 26496610]; FGFR1 (IntAct/BioGRID) [PMID 35384245].
EFR3A interacts with FLOT1 (BioGRID) [PMID 34079125]; FPR1 (BioGRID) [PMID 33961781]; GAGE5 (BioGRID) [PMID 33961781]; GJA1 (BioGRID) [PMID 34079125]; GJB7 (IntAct/BioGRID) [PMID 28514442, 33961781]; GJD3 (BioGRID) [PMID 34079125]; GPR45 (BioGRID) [PMID 33961781]; HDAC6 (BioGRID) [PMID 35676659]; HOXB5 (IntAct/BioGRID) [PMID 26186194, 28514442, 33961781]; HRAS (IntAct/BioGRID) [PMID 30194290, 30639242]; HTR2C (IntAct/BioGRID) [PMID 28514442]; ISG20 (IntAct/BioGRID) [PMID 28514442]; KCNE3 (BioGRID) [PMID 33961781]; KCNJ2 (IntAct) [PMID 32541000]; KCNK3 (IntAct) [PMID 36012204]; KIF14 (BioGRID) [PMID 31586073]; KIF20A (BioGRID) [PMID 31586073]; KIF23 (BioGRID) [PMID 31586073]; KIFAP3 (IntAct/BioGRID) [PMID 26496610]; KRAS (IntAct/BioGRID) [PMID 30194290, 30639242, 34079125]; LAMP1 (BioGRID) [PMID 34079125]; LAMP2 (BioGRID) [PMID 34079125]; LAMP3 (BioGRID) [PMID 34079125]; LAMTOR1 (BioGRID) [PMID 34079125]; LCK (BioGRID) [PMID 34079125].
EFR3A interacts with LPAR4 (IntAct/BioGRID) [PMID 28514442, 33961781]; LYN (BioGRID) [PMID 34079125]; MAGEA3 (BioGRID) [PMID 33961781]; MALL (BioGRID) [PMID 33961781]; MARCKS (BioGRID) [PMID 34079125]; MMP26 (IntAct/BioGRID) [PMID 28514442]; NRAS (IntAct/BioGRID) [PMID 30194290]; NTRK3 (IntAct/BioGRID) [PMID 28514442]; NUPR1 (BioGRID) [PMID 32780723]; OCLN (BioGRID) [PMID 34079125]; OPALIN (BioGRID) [PMID 33961781]; PANX1 (BioGRID) [PMID 34079125]; PARD3 (BioGRID) [PMID 34079125]; PEAR1 (BioGRID) [PMID 33961781]; PHLPP1 (BioGRID) [PMID 33397691]; PI4KA (BioGRID) [PMID 35271311]; PKHD1 (BioGRID) [PMID 34079125]; POU3F1 (BioGRID) [PMID 33961781]; PTH2R (BioGRID) [PMID 33961781]; PTPRE (IntAct/BioGRID) [PMID 27880917]; RAB11A (BioGRID) [PMID 34079125]; RAB2A (BioGRID) [PMID 34079125]; RAB35 (BioGRID) [PMID 34079125]; RAC1 (BioGRID) [PMID 31871319]; RAC2 (BioGRID) [PMID 31871319].
EFR3A interacts with RAC3 (BioGRID) [PMID 31871319]; RGS20 (IntAct/BioGRID) [PMID 28514442]; RHOA (BioGRID) [PMID 31871319]; RHOB (BioGRID) [PMID 31871319, 34079125]; RHOC (BioGRID) [PMID 31871319]; RHOD (BioGRID) [PMID 31871319]; RHOF (BioGRID) [PMID 31871319]; RHOG (BioGRID) [PMID 31871319]; RHOH (BioGRID) [PMID 31871319]; RHOJ (BioGRID) [PMID 31871319]; RHOQ (BioGRID) [PMID 31871319]; RHOU (BioGRID) [PMID 31871319]; RHOV (BioGRID) [PMID 31871319]; RND1 (BioGRID) [PMID 31871319]; RND2 (BioGRID) [PMID 31871319]; RND3 (BioGRID) [PMID 31871319]; RNF2 (BioGRID) [PMID 24457600]; RPS6KA2 (BioGRID) [PMID 31678930]; S100A2 (BioGRID) [PMID 33961781]; SDC1 (IntAct/BioGRID) [PMID 28514442, 33961781]; SLC22A4 (BioGRID) [PMID 33961781]; SLC2A12 (IntAct/BioGRID) [PMID 28514442]; SLITRK2 (BioGRID) [PMID 33961781]; TIGD5 (IntAct/BioGRID) [PMID 28514442, 33961781]; TMEM185A (IntAct/BioGRID) [PMID 26186194, 28514442].
EFR3A interacts with TSC22D1 (IntAct) [PMID 17353931]; UBE2V2 (BioGRID) [PMID 33961781]; VIRMA (BioGRID) [PMID 29507755]; VPS4B (IntAct/BioGRID) [PMID 28514442]; ZBTB18 (IntAct) [PMID 35800763]; ZDHHC5 (IntAct) [PMID 31402609]; ZFPL1 (BioGRID) [PMID 34079125]; ZNF517 (IntAct/BioGRID) [PMID 28514442].